# protein modification by small protein removal (GO:0070646)

Organism: Caenorhabditis elegans
Source: WormEnrichr library GO Biological Process 2018
Set type: genes annotated to a Gene Ontology biological process

Genes (16):
rpn-11, csn-5, F37A4.5, ubh-4, ulp-2, josd-1, ubh-2, math-33, atx-3, usp28, ubh-3, ulp-1, T05H10.1, ulp-4, usp-5, ubh-1
